magnesium ion binding
Dictyostelium discoideum, Gene Ontology annotations

Binding to a magnesium (Mg) ion.

Identifier: GO:0000287
Synonyms: magnesium binding; Mg binding
Parent terms: is a metal ion binding
Aspect: molecular function
Evidence codes: IBA biological aspect of ancestor; IDA direct assay; IEA electronic annotation; ISS sequence or structural similarity

Genes annotated directly (9):
- dut (dUTP diphosphatase): enables, IDA PMID:31910901; IEA; IBA
- repG (flap structure specific endonuclease 1): enables, ISS; IEA
- srr (serine racemase): enables, IBA; ISS PMID:22311068
- pheSB (phenylalanine-tRNA ligase, beta subunit): enables, IEA; ISS
- pde3 (cGMP-specific phosphodiesterase): enables, IDA PMID:11171061
- spnA (protein serine/threonine phosphatase): enables, IDA PMID:9585512
- idhC (isocitrate dehydrogenase (NADP+)): enables, IEA; ISS
- pyrK (UMP-CMP kinase): enables, IDA PMID:8703943
- idhM (isocitrate dehydrogenase (NADP+)): enables, IEA; ISS

Genes annotated directly: enables, IEA (42):
- atp9b (ATPase, class II, type 9B)
- DDB_G0268036 (2,3-diketo-5-methylthio-1-phosphopentane enolase)
- DDB_G0268758 (hypothetical protein)
- DDB_G0268824 (hypothetical protein)
- DDB_G0269380 (P-type ATPase)
- DDB_G0275535 (phospholipid-translocating P-type ATPase family protein)
- DDB_G0275625 (hypothetical protein)
- DDB_G0275871 (phospholipid-translocating P-type ATPase family protein)
- DDB_G0275923 (hypothetical protein)
- DDB_G0276375 (phospholipid-translocating P-type ATPase family protein)
- DDB_G0276541 (P-type ATPase)
- DDB_G0276985 (hypothetical protein)
- DDB_G0279743 (hypothetical protein)
- DDB_G0281401 (P-type ATPase)
- DDB_G0282959 (P-type ATPase)
- DDB_G0283773 (hypothetical protein)
- DDB_G0285927 (aminoadipate-semialdehyde dehydrogenase-phosphopantetheinyl transferase)
- DDB_G0286891 (P-type ATPase)
- DDB_G0287149 (UMUC-like DNA-repair protein)
- DDB_G0289191 (hypothetical protein)
- DDB_G0292402 (hypothetical protein)
- DDB_G0292626 (hypothetical protein)
- enoA (2-phospho-D-glycerate hydrolase)
- enoB (2-phospho-D-glycerate hydrolase)
- glk (hypothetical protein)
- gtpbp5 (GTP-binding protein 5)
- idhA (isocitrate dehydrogenase (NAD+))
- idhB (isocitrate dehydrogenase (NAD+))
- ilvB (2-hydroxyphytanoyl-CoA lyase)
- ITPK1 (inositol 1,3,4-triphosphate 5/6 kinase)
- pgmA (phosphoglucomutase A)
- pgmB (hypothetical protein)
- ppa1 (inorganic pyrophosphatase)
- prsA (phosphoribosyl pyrophosphate synthetase)
- prsB (phosphoribosyl pyrophosphate synthetase)
- prsC (phosphoribosyl pyrophosphate synthetase)
- purA (adenylosuccinate synthetase)
- pyk (phosphoenolpyruvate kinase)
- scsB (GTP-specific succinyl-CoA synthetase beta subunit)
- scsC (ATP-specific succinyl-CoA synthetase beta subunit)
- sgcA (guanylyl cyclase)
- thg1 (tRNA-histidine guanylyltransferase 1)

Genes annotated directly: enables, ISS (5):
mvk, impa1, pheSA, gshB, cdc123

Genes annotated directly: enables, IBA (4):
- DDB_G0286637 (2-dehydropantoate 2-reductase)
- hprT (hypoxanthine phosphoribosyltransferase)
- serB (phosphoserine phosphatase)
- DDB_G0277745 (HAD superfamily hydrolase-like, type 3)
